Organism: Danio rerio
Source: Gene Ontology annotations
Aspect: biological process
Evidence codes: IEA electronic annotation

Genes annotated directly (2):
- sc:d189 (sc:d189): involved in, IEA
- zgc:113337 (zgc:113337): involved in, IEA

GO term: negative regulation of macrophage activation
Any process that stops, prevents, or reduces the frequency, rate or extent of macrophage activation.
Identifier: GO:0043031
Synonyms: down regulation of macrophage activation; down-regulation of macrophage activation; downregulation of macrophage activation; negative regulation of macrophage polarization
Parent terms: is a negative regulation of leukocyte activation; is a regulation of macrophage activation
Regulates: negatively regulates macrophage activation
